Transcription factor: NEUROG3 (neurogenin 3)
Species: Homo sapiens
Database: ChEA3 tissue library, osteoblast
Content: genes co-expressed with the factor in samples of this tissue

Co-expressed genes (300):
RP11-122G18.9, TCHHL1, MTCO2P19, CTC-421K24.1, AC104389.31, AC016724.6, CT45A1, FABP5P12, RP1-34B20.19, RP11-453N3.1, AC009237.5, EEF1A1P37, RP11-2G17.1, RP11-321E2.10, HSPE1P6, RP11-566K19.11, RP11-115M14.1, RP11-496I2.8, CTD-2287O16.3, OR2B11, SPANXN4, AC005336.5, RP1-191J18.65, RP11-433C9.3, RP11-852E15.1,
RP11-291L19.1, RP11-155N3.4, AHCYP4, RP11-375N9.2, ANKRD36BP1, TNP2, RP11-811O14.1, OR1N2, SNX33P1, CSAG1, IFITM8P, RP11-507D14.4, ATP5PBP3, HIGD1AP4, RP11-160N1.11, RP11-284B18.3, RP4-761I2.5, RP11-1379J22.7, RP13-228J13.8, TFF3, CKAP2P1, RP11-267J23.4, BTF3L4P4, VDAC2P3, RPSAP59,
RP11-751K21.1, ARSLP1, FABP5P1, CTC-432M15.3, CLPSL2, H3P38, GSX2, RP11-274J2.1, TRAJ3, SLC25A24P1, HMGB3P6, AVPR1B, TCL1B, RP11-253I19.4, RP11-178D12.2, RP1-89D4.1, GPR152, ANKRD20A10P, RP5-966M1.4, OR2B2, RP11-815J4.7, SUMO1P3, AC083863.5, AC092570.4, HIGD2B,
RPL12P37, ST8SIA6, CRH, TRBV7-2, NEK2P2, RP3-393E18.1, FTH1P22, HMGB1P13, RP11-404K5.2, RP11-164H5.1, HSPE1P25, HTR4, SIRPG, TLX2, RPS17P11, SFTA2, PRKCQ, RP11-326A13.3, CASR, GAMTP2, HNRNPA1P73, OR11I1P, OR2M7, DRAXINP1, EEF1DP6,
OR10N1P, PPP4R3C, AARS1P1, AMY1C, COX5AP2, CTC-436K13.4, DEFB4A, F9, GTF3AP5, H2ACP1, OR4F1P, OR6K4P, OR6K5P, SLC66A2P1, PRELID1P2, RBM22P12, RP11-291O7.1, RP11-583F24.7, RP13-644M16.2, RPL31P9, RPL7P55, SMARCE1P7, THAP12P5, TRAV23DV6, TRBV4-3,
UBE2Q2P9, WARS2P1, RP11-26C10.1, RP4-801G22.3, CFAP144, OR7E37P, VN1R28P, IMP3P1, AC093162.3, MUCL1, RNF11P2, RP11-64C12.9, RARRES2P7, KRT18P17, BNIP3P15, OR4A45P, FRG2DP, DEFB134, CTD-2535P7.1, MAGEA13P, RP11-552E4.2, RP11-7F18.1, XXBAC-BPG34I8.3, OR2B8, SAR1AP3,
OR2L2, OR13C3, CLUHP8, TRIM49D2, THAP12P2, E2F4P1, PRSS3P1, GPR31, AL133244.1, TNFRSF8, IL20, RP11-366I13.3, GOLT1A, RP1-96H9.5, CHCHD3P1, OR56A5, RP11-404P21.9, CCDC92B, ARL14, PSPC1P1, MOGAT1, RPS3AP49, RP11-1E11.1, OR9I3P, RP11-293B20.2,
REG3A, AC243790.1, RP11-432M8.12, ATP5F1AP4, FATE1, HPCA, SPANXA1, SPANXA2, PUDPP2, XXBAC-BPG181B23.6, SPINK6, SPATA32, EDDM3B, NBPF5P, TMEM215, MTATP8P1, BMPR1AP1, RP11-560G2.2, MT1DP, HPCAL4, AC004987.9, CTD-3116E22.6, ADCYAP1, RP11-251G23.2, HEPN1,
SPMIP10, ENO1P1, TAAR6, OR7E19P, RP11-843B15.3, RNF2P1, RPL34P21, HCAR3, TPM3P1, RP11-69M1.1, RP11-561N12.6, RP11-401E9.3, RP11-1060J15.3, NLRP3, GPS2P1, FHP1, DMBT1, PMS2P11, CISD1P1, DEFA8P, RAB39A, CSAG2, UCP1, PLA2G3, OR7E11P,
FAM120A2P, PLEKHG7, AC092570.3, RP5-875O13.7, ARAP2, SACK1B, DNAAF19, AC016716.1, H2AP, RP11-462L8.2, RP1-272E8.2, ZDHHC19, CTD-2555K7.3, PPP1R1AP2, SOX7, TLX1, ST14, RP11-178L8.1, RPS3AP5, RP11-302K17.4, TEKT2, SLFN13, RPL23AP94, RP11-390P2.2, RP11-5P18.10,
WDR82P2, UGT3A2, CTD-2561J22.3, LARGE2, RPL14P3, OSTF1P1, NPFFR2, KRT18P11, RP11-544M22.13, EIF1AXP1, RP11-345I18.4, NFE2L3, CPVL, DHCR24, HASPIN, RP11-816B4.1, RP11-420J11.1, ASB9, AC016629.7, GAPDHP56, RP11-745I13.1, RP5-1136G13.1, HSD3BP2, CCL4L2, RPL37AP1,
ZCCHC12, RP11-69M1.4, LPAR3, MTHFD2P4, MCM2, RP11-3K24.2, HMGA1, RP11-274B21.13, FETUB, EEF1A1, CLC, RP11-295D4.7, CTB-54O9.9, RP11-13A1.2, CTC-479C5.11, ZP4, RBISP2, PPIAP2, FMNL1, FGF12, RP11-342F17.2, INTS9, TMEM255A, PA2G4P2, HMGA1P3
